# TRICLOFOS

Organism: Homo sapiens
Source: Probes & Drugs

Targets (16):
- GABRG3 (gamma-aminobutyric acid type A receptor subunit gamma3): positive modulator; drug target
- GABRB2 (gamma-aminobutyric acid type A receptor subunit beta2): positive modulator; drug target
- GABRA1 (gamma-aminobutyric acid type A receptor subunit alpha1): positive modulator; drug target
- GABRE (gamma-aminobutyric acid type A receptor subunit epsilon): positive modulator; drug target
- GABRA3 (gamma-aminobutyric acid type A receptor subunit alpha3): positive modulator; drug target
- GABRA4 (gamma-aminobutyric acid type A receptor subunit alpha4): positive modulator; drug target
- GABRP (gamma-aminobutyric acid type A receptor subunit pi): positive modulator; drug target
- GABRD (gamma-aminobutyric acid type A receptor subunit delta): positive modulator; drug target
- GABRA2 (gamma-aminobutyric acid type A receptor subunit alpha2): positive modulator; drug target
- GABRG1 (gamma-aminobutyric acid type A receptor subunit gamma1): positive modulator; drug target
- GABRQ (gamma-aminobutyric acid type A receptor subunit theta): positive modulator; drug target
- GABRG2 (gamma-aminobutyric acid type A receptor subunit gamma2): positive modulator; drug target
- GABRA6 (gamma-aminobutyric acid type A receptor subunit alpha6): positive modulator; drug target
- GABRB3 (gamma-aminobutyric acid type A receptor subunit beta3): positive modulator; drug target
- GABRA5 (gamma-aminobutyric acid type A receptor subunit alpha5): positive modulator; drug target
- GABRB1 (gamma-aminobutyric acid type A receptor subunit beta1): positive modulator; drug target
